serotonin biosynthetic process
Mus musculus, Gene Ontology annotations

The chemical reactions and pathways resulting in the formation of serotonin (5-hydroxytryptamine), a monoamine neurotransmitter occurring in the peripheral and central nervous systems, also having hormonal properties.

Identifier: GO:0042427
Synonyms: serotonin anabolism; serotonin biosynthesis; serotonin formation; serotonin synthesis
Parent terms: is a serotonin metabolic process; is a indole-containing compound biosynthetic process; is a phenol-containing compound biosynthetic process; is a primary amino compound biosynthetic process
Aspect: biological process
Evidence codes: IBA biological aspect of ancestor; IC inferred by curator; IEA electronic annotation; IMP mutant phenotype; ISO sequence orthology

Genes annotated directly (5):
- Cyp2d22 (cytochrome P450, family 2, subfamily d, polypeptide 22): involved in, ISO
- Cyp2d26 (cytochrome P450, family 2, subfamily d, polypeptide 26): involved in, ISO
- Ddc (dopa decarboxylase): involved in, IBA; ISO
- Tph1 (tryptophan hydroxylase 1): involved in, IMP PMID:14697203; IEA; IBA
- Tph2 (tryptophan hydroxylase 2): acts upstream of or within, IC PMID:12584449 | involved in, IEA
